Organism: Homo sapiens
Source: Harmonizome
Disease- or phenotype-causing gene mutations for heritable human diseases or phenotypes curated from biomedical publications

## cataract 18, autosomal recessive
Genes: FYCO1

## epileptic encephalopathy, early infantile, 5
Genes: SPTAN1

## growth retardation, developmental delay, coarse facies, and early death
Genes: FTO

## [lpa deficiency, congenital]
Genes: LPA

## deafness, autosomal recessive 9
Genes: OTOF

## obesity, mild, early-onset
Genes: NR0B2

## muscular dystrophy-dystroglycanopathy (congenital with brain and eye anomalies), type a, 14
Genes: GMPPB

## mental retardation, x-linked 58
Genes: TSPAN7

## myopia 8
Genes: MYP8

## hypogonadotropic hypogonadism 4 with or without anosmia
Genes: PROK2

## {benzene toxicity, susceptibility to}
Genes: NQO1

## {stroke, susceptibility to}
Genes: ALOX5AP

## mental retardation, autosomal recessive 36
Genes: ADAT3

## {hirschsprung disease, susceptibility to, 4}
Genes: EDN3

## mitochondrial recessive ataxia syndrome (includes sando and scae)
Genes: POLG

## deafness, autosomal dominant 54
Genes: DFNA54

## sed congenita
Genes: COL2A1

## arrhythmogenic right ventricular dysplasia 10
Genes: DSG2

## cerebellar ataxia, mental retardation, and dysequilibrium syndrome 2
Genes: WDR81

## {asperger syndrome susceptibility 4}
Genes: ASPG4

## cardiomyopathy, dilated, 1l
Genes: SGCD

## [blood group, p1pk system, p(2) phenotype]
Genes: A4GALT

## myopia 22, autosomal dominant
Genes: PRIMPOL

## palmoplantar keratoderma, nonepidermolytic
Genes: KRT1

## {attention deficit-hyperactivity disorder, susceptibility to}
Genes: DRD5

## {?schizophrenia susceptibility 18}
Genes: SLC1A1

## preeclampsia/eclampsia 3
Genes: PEE3

## seizures, benign familial infantile, 4
Genes: BFIS4

## dermatofibrosarcoma protuberans
A fibrosarcoma that is located_in the dermis laryer of the skin and that begins as a hard nodule and grows slowly. (Human Disease Ontology, DOID_3507)
Genes: PDGFB

## ?mental retardation, autosomal dominant 22
Genes: ZBTB18


Collection: OMIM Gene-Disease Associations
